# 7 oxo C and 7 beta HC pathways

Organism: Homo sapiens
Source: Harmonizome dataset WikiPathways Pathways 2024
Set type: pathway
Association: protein-pathway associations from curated pathways
Measurement: association by literature curation

Genes (27):
ACOT1, ACOT11, ACOT12, ACOT13, ACOT2, ACOT4, ACOT6, ACOT7, ACOT8, ACOT9, ACOX2, AMACR, BAAT, CYP27A1, CYP7A1, DBP, DHCR7, EBP, EPHX2, HSD11B1, HSD11B2, NPC1, NPC2, SCP2, SLC27A2,
SLC27A5, THEM5

Link: https://www.wikipathways.org/pathways/WP5064.html
